Organism: Mus musculus
Source: Gene Ontology annotations
Aspect: biological process
Evidence codes: IDA direct assay; IEA electronic annotation; ISO sequence orthology; ISS sequence or structural similarity

Genes annotated directly (2):
- Aqp8 (aquaporin 8): involved in, ISS; ISO
- Rhag (Rh associated glycoprotein): involved in, IDA PMID:19807729; ISS; IEA; ISO

GO term: methylammonium transmembrane transport
The process in which methylammonium is transported across a membrane.
Identifier: GO:0072489
Synonyms: methylammonium membrane transport
Parent terms: is a methylammonium transport; is a transmembrane transport
